Gene list: PMC6715306 F1
Species: Homo sapiens
Database: Enrichr library PFOCR Pathways 2023
Study: PMC6715306
Set type: genes read from a pathway figure of a published paper
Resource: https://pfocr.wikipathways.org/

Genes (20):
BDNF, FGF2, FYN, HES5, ID2, ID4, IGF1, MBP, MTOR, NRG1, OLIG1, OLIG2, PDGFRA, PTEN, SHH, SOX10, SOX5, SOX6, TCF4, YY1
